FOXP3 (forkhead box P3)
Homo sapiens, RegNetwork

Targets (14):
- BRCA1 (BRCA1 DNA repair associated)
- CCR4 (C-C motif chemokine receptor 4)
- CDKN1A (cyclin dependent kinase inhibitor 1A)
- ERBB2 (erb-b2 receptor tyrosine kinase 2)
- IL10 (interleukin 10)
- IL2 (interleukin 2)
- IL2RA (interleukin 2 receptor subunit alpha)
- NFAT5 (nuclear factor of activated T cells 5)
- NFATC2 (nuclear factor of activated T cells 2)
- RUNX1 (RUNX family transcription factor 1)
- SATB1 (SATB homeobox 1)
- TLR10 (toll like receptor 10)
- USP21 (ubiquitin specific peptidase 21)
- ZNF205 (zinc finger protein 205)
